Compound: Zuranolone
Species: Homo sapiens
Database: Probes & Drugs

Targets (16):
- GABRE (gamma-aminobutyric acid type A receptor subunit epsilon): positive allosteric modulator; biochemical pActivity 8.15; drug target
- GABRA3 (gamma-aminobutyric acid type A receptor subunit alpha3): positive allosteric modulator; biochemical pActivity 8.15; drug target
- GABRA2 (gamma-aminobutyric acid type A receptor subunit alpha2): positive allosteric modulator; biochemical pActivity 8.15; drug target
- GABRQ (gamma-aminobutyric acid type A receptor subunit theta): positive allosteric modulator; biochemical pActivity 8.15; drug target
- GABRB1 (gamma-aminobutyric acid type A receptor subunit beta1): positive allosteric modulator; biochemical pActivity 8.15; drug target
- GABRB2 (gamma-aminobutyric acid type A receptor subunit beta2): biochemical pActivity 6.79
- GABRG1 (gamma-aminobutyric acid type A receptor subunit gamma1): positive allosteric modulator; biochemical pActivity 8.15; drug target
- GABRA6 (gamma-aminobutyric acid type A receptor subunit alpha6): positive allosteric modulator; biochemical pActivity 8.15; drug target
- GABRG2 (gamma-aminobutyric acid type A receptor subunit gamma2): biochemical pActivity 6.43; cellular pActivity 6.62
- GABRP (gamma-aminobutyric acid type A receptor subunit pi): positive allosteric modulator; biochemical pActivity 8.15; drug target
- GABRA4 (gamma-aminobutyric acid type A receptor subunit alpha4): biochemical pActivity 6.79
- GABRD (gamma-aminobutyric acid type A receptor subunit delta): biochemical pActivity 6.79
- GABRG3 (gamma-aminobutyric acid type A receptor subunit gamma3): positive allosteric modulator; biochemical pActivity 8.15; drug target
- GABRA5 (gamma-aminobutyric acid type A receptor subunit alpha5): positive allosteric modulator; biochemical pActivity 8.15; drug target
- GABRA1 (gamma-aminobutyric acid type A receptor subunit alpha1): biochemical pActivity 6.43; cellular pActivity 6.62
- GABRB3 (gamma-aminobutyric acid type A receptor subunit beta3): positive allosteric modulator; biochemical pActivity 8.15; drug target
